microRNA set: positive regulation of lens fiber cell differentiation (GO:1902748)
Species: Homo sapiens
Database: miEAA, GO Annotations indirect mature

microRNAs (103):
- hsa-miR-367-3p
- hsa-miR-7-1-3p
- hsa-miR-302a-5p
- hsa-miR-152-5p
- hsa-miR-140-5p
- hsa-miR-4524a-5p
- hsa-miR-3686
- hsa-miR-5688
- hsa-miR-7157-5p
- hsa-miR-497-5p
- hsa-miR-600
- hsa-miR-3129-5p
- hsa-miR-107
- hsa-miR-936
- hsa-miR-887-5p
- hsa-miR-4729
- hsa-miR-26b-3p
- hsa-miR-6074
- hsa-miR-5695
- hsa-miR-4670-3p
- hsa-miR-4659b-3p
- hsa-miR-627-3p
- hsa-miR-181c-3p
- hsa-miR-3927-3p
- hsa-miR-3153
- hsa-miR-1976
- hsa-miR-548c-3p
- hsa-miR-205-3p
- hsa-miR-222-5p
- hsa-miR-6831-5p
- hsa-miR-548p
- hsa-miR-195-5p
- hsa-miR-892c-5p
- hsa-miR-3671
- hsa-miR-363-3p
- hsa-miR-607
- hsa-miR-186-5p
- hsa-miR-4643
- hsa-miR-152-3p
- hsa-miR-2278
- hsa-miR-1305
- hsa-miR-4524b-5p
- hsa-miR-3122
- hsa-miR-199b-3p
- hsa-miR-1284
- hsa-miR-155-5p
- hsa-miR-1206
- hsa-miR-6504-3p
- hsa-miR-15b-5p
- hsa-miR-495-3p
- hsa-miR-16-5p
- hsa-miR-92b-3p
- hsa-miR-203a-3p
- hsa-miR-646
- hsa-miR-562
- hsa-miR-3935
- hsa-miR-6733-5p
- hsa-miR-92a-3p
- hsa-miR-503-5p
- hsa-miR-3691-3p
- hsa-miR-1468-3p
- hsa-miR-144-3p
- hsa-miR-6513-5p
- hsa-miR-3529-3p
- hsa-miR-3148
- hsa-miR-5697
- hsa-miR-4789-3p
- hsa-miR-506-5p
- hsa-miR-582-5p
- hsa-miR-4668-5p
- hsa-miR-195-3p
- hsa-miR-101-3p
- hsa-miR-3913-5p
- hsa-miR-376a-3p
- hsa-miR-4291
- hsa-miR-4659a-3p
- hsa-miR-25-3p
- hsa-miR-32-5p
- hsa-miR-376b-3p
- hsa-miR-708-3p
- hsa-miR-5003-3p
- hsa-miR-466
- hsa-miR-577
- hsa-miR-6838-5p
- hsa-miR-424-5p
- hsa-miR-6739-5p
- hsa-miR-192-5p
- hsa-miR-7109-3p
- hsa-miR-6853-3p
- hsa-miR-215-5p
- hsa-miR-545-3p
- hsa-miR-196a-3p
- hsa-miR-7-2-3p
- hsa-miR-451b
- hsa-miR-759
- hsa-miR-450a-1-3p
- hsa-miR-132-3p
- hsa-miR-4310
- hsa-miR-5589-3p
- hsa-miR-1276
- hsa-miR-199a-3p
- hsa-miR-15a-5p
- hsa-miR-103a-3p
